Gene signatures from one study
Organism: Mus musculus
Source: MSigDB 2026.2.Mm, chemical and genetic perturbations

1621 genes: Ifrd2, Sf3b3, Cry1, Polr1a, Rgs3, Gmps, Mtbp, Trmt112, Eftud2, Depdc5, Ska1, Fam83d, Rfc5, Bub3, Lig1, Rbm15b, Bcat1, Nudcd3, Depdc1a, Tbccd1, Atxn7l2, Haus8, Chd4, Fen1, Hgh1, Fam72a, Foxm1, Cdca8, Asf1a, Rad51, Pif1, Heatr3, Rttn, Spout1, Id1, Ttll4, Pola1, Ccar1, Palb2, Npm3, Chtf18, Pbdc1, Mfsd2a, Camk1d, Tcof1, Haus3, Nol11, Ola1, Ankrd27, Lrr1, Prmt7, Stip1, Polg, Nop2, Tpx2, Tmem158, Gm9905, Rad51c, Gm7389, Siah2, Pgm2l1, Atp23, Ube2d2a, Phb2, Cibar1, Ndc1, Anp32b, Cenpn, Tmod2, Cep57, Naa10, Drosha, Gm8116, F2rl1, Gen1, Dazap1, Ipo5, Add3, Kif14, Adra1d, Camk2n2, Rorb, Nrm, Rps2, Eno1b, Cstf1, Usp36, Hdac3, Ubn1, Pms1, Mtrex, Pole3, Clns1a, Zranb3, Pex5, Ube2t, Smc3, Atr, Hpf1, Vars1, Slc25a32, Sephs2, Nup43, Rpa2, Cenpw, Cdc25c, Reps1, Zfp326, Cdt1, Prpf31, 4930558J18Rik, Ccne1, Arl6ip1, Lmf2, Ldlrad3, Mrpl18, Prr11, Edn2, Hmgn5, Lsm1, Gm6140, Myef2, Gar1, Pcsk4, Myb, B130055M24Rik, Camk4, Stt3b, Pot1b, Cwf19l1, Mtmr2, Socs1, Atl2, Isy1, Brd8, Dnajc2, Prdx4, Gtf2h1, Kpna2, Tdp1, Tubb5, Eme1, Ticrr, Tra2b, Hpdl, Scaf11, Exosc3, Hspb6, Mettl1, Lap3, Tuba4a, Tcerg1, Dis3, Impdh2, Mrpl4, Gm18959, Prpf3, Ptgs2os, Cks2, Fmr1os, Rpl7a, Oaf, Col6a2, Dhx29, Adsl, Samd1, Sars2, Smc4, Elp1, Adcy3, Riok1, Selenoh, Lnpk, Syncrip, Asrgl1, Tfb1m, Nol8, Ankrd26, Plac1, Utp6, Smarca5, Dhrs13, Eml4, Dntt, H1f0, Ints7, Metrn, Phb1, Firrm, Rad54l, Polr3g, Cbx5, Qki, Ccdc168, Hdgf, Nfkbiz, Mmgt1, Cenpq, Rad9a, Creld2, Nek2, Fancd2, Mrps11, Ubtf, Cenpm, Zkscan17, Atp10a, Mis12, Kif20b, Rpa3, 2810001G20Rik, 2810455O05Rik, Phgdh, Oscp1, Nfx1, Suz12, 9230116N13Rik, Brip1os, Lonrf3, Ankle1, Ddx31, Hnrnpm, Skp2, Mdm1, Hnrnpab, Ier2, Dlgap5, Smarcc1, Zcchc10, Smyd5, Cpsf6, Rbbp8, Rp9, Gm13882, Lrpprc, Eif4b, Hirip3, Grk6, Nup93, Ybx1, Tube1, Prmt5, Mcm7, Ilf2, Timm8a1, Mroh2a, Mad1l1, Fam169a, Odc1, Ipo9, Impdh1, Tial1, Ranbp1, Dscc1, Nup98, Stoml2, Bag1, Itpripl1, Metap2, Tfap4, B330016D10Rik, Proser3, Rel, Cdc5l, Eri2, Rif1, Gm4204, Clspn, Kif11, Helb, Ppp2r3a, Atm, Sf3a3, Bub1b, Gm4870, Dynlt1f, Tmem109, Prelid3a, Ctdp1, Piga, Lsm6, Prr3, Mxd3, Nat10, Ecsit, Senp1, Cdkn2a, 4933404O12Rik, Sod3, Zbtb12, Snrpa, Zik1, Znrd2, Zfp101, Mocs2, Tlcd3a, Pdcd5, Pknox1, Pcnt, Rad21, Cep55, Ung, Ppie, Lrrc40, Pfas, Ddx3x, Mbd3, Dsn1, Tacc3, Mrps35, Rbm10, Tpst1, Ppat, Dnph1, Tgfbr1, Tmem97, Gm21596, Gk, Msl3, Zfp131, Pbx3, Rmi2, Haus1, Pak4, Rbm22, Zfp184, Tbc1d31, Guf1, Tomm22, Gpn1, Suv39h2, Eri1, Ttbk1, Hnrnpl, Gm5620, Erlin1, Cftr, Nfib, 9430015G10Rik, Hnrnpk, Htra2, Nt5dc2, Poc5, Spdl1, Pelp1, Wbp11, Ncbp1, Fanca, Nob1, Tubg1, Zpr1, Trmt11, Suv39h1, Prps1, Sh3gl1, Poc1a, Snrpg, Foxd2os, Nemp1, Tenm4, Snord55, Nsmce4a, Tmem39b, Dlx1, Cdkn2d, Ndufv2, Wdhd1, Actr3, Ppp2r2d, Gm49336, Lsm5, Mthfd1l, Tmem138, Gcsh, Mtmr10, Cdkn3, Prim2, Bpifb4, Taf5l, Fbxo21, Ptges3, Polq, Aifm1, Cct7, Srsf4, Ppp6r1, Cdca4, Acsl1, Aurkb, Ift80, Lypd6, Tmem209, Cenps, C130074G19Rik, Dhfr, Rbbp7, Wdr12, Plk1, Mms22l, Rcor2, Kdm8, Tent4b, Srsf10, Chml, Ucp2, Rsl1d1, Timm10, Wdr75, Lamc1, H3f3b, Bend6, Parp2, Smpd4, Fbxo5, Trmt6, Birc5, Srf, Ttc9c, Fbxo48, Kif2c, Foxn2, Gpr155, Sltm, Hspe1, Top2a, Mad2l1, Dpf1, Naa50, Slc25a15, Pold1, Trim28, Bub1, Mcm2, Cnot3, Actl6a, Hikeshi, Nsl1, Kif18a, Eny2, Aven, Kansl2, Mrpl15, Lsm14a, Sod2, Rps6kb1, Diaph3, Cep78, Hspa9, Ube2k, Sass6, Zbp1, Api5, Mpp3, Zfp706, Ccna2, Skida1, Cenpf, Xrcc2, Pold3, Qtrt1, 4930579G24Rik, Rnf220, Mns1, Hint1, Pum3, Sap30, Nup188, Agfg2, Zdhhc15, Ube2e3, Isg20l2, Elp4, Cep57l1, Snrpe, Cbx2, BC085271, Pkn2, Cdca2, Gm36401, Polh, Srfbp1, Fancm, Ak5, Zc3h15, Rassf2, Slc16a1, Snrpa1, Atad2, Snrpb, Marchf4, Pcbp2, Nudt21, Ube2s, Lmo4, Ska3, Rrp12, Dtl, Pms2, Mcmbp, Yaf2, Cep152, Gnl1, Fam111a, Snu13, Gsdme, Mkrn2, Ncaph, 4933421O10Rik, Wdr3, Gt(ROSA)26Sor, Ect2, AU020206, Wdr43, Tk1, Pphln1, Alg13, 2610017A05Rik, Utp18, Bard1, Nup205, Mki67, Gm4779, Polr2h, Cox10, Eif4g2, Mmachc, Sin3a, Fam131b, Cct3, Ttf2, Fastkd2, Msh3, Anp32e, E2f2, Ptma-ps2, Hnrnpa1, Polr1b, Cnih4, Aspm, Polr2a, Khdrbs1, Gm12387, Vegfb, Umps, 9430037O13Rik, Atad5, Cse1l, Psmc3ip, Sox7, Slc7a6os, Hcfc1, Lsm2, Phf6, Gjc1, Ccsap, Cenpe, Cdc25a, Immt, Cdca5, Snrpc, Hmgb3, Slc25a5, Slc35g1, Abi2, Anln, Pfn1, Haspin, Nup62, Hmgn1, Xlr4a, Shcbp1, Pald1, Arhgap19, Serpine1, Gm14066, Ccdc18, Matr3, Ptar1, Hnrnpd, Gm13092, Gpsm2, Cmc4, Mutyh, Oat, Lin9, Mif4gd, Paxip1, Pcolce2, Pcgf5, Gas2l3, Cx3cl1, Wdr90, Tuba1b, Polr1c, Ddx49, Xylb, Ttk, Pnn, Abhd17c, Eloc, Vrk1, Ppp1r8, Tmem201, Fkbp5, Mastl, Abce1, Polr2d, Snrnp40, Nup153, Cep295, Mrpl37, Rpl8, Dpy30, Eldr, Mre11a, Plch1, Magoh, Rpl7l1, Ptcd3, Ssr1, Ctsw, Upk1a, Bcl7c, Thop1, Knl1, Hells, Pola2, Zgrf1, Dll1, Polr1g, Rdh13, Nrf1, Smc1a, Ndufa5, Psmg4, Gem, Zfp948, Tcea1, Ezh2, Kat7, Chchd7, Anapc5, Haus7, Heatr1, Ckap4, Lmnb2, Mrfap1, Magohb, Nhp2, Ptpn4, Mcph1, Ppm1m, Ddx27, Ccdc34, Pals2, Rtel1, Mrpl50, Srsf9, Hmgb1, Larp4, Ddx52, Nup160, Atp5mc1, Aurka, R3hdm1, Nsun2, 2410002F23Rik, Gtf2a2, Cdk2, Gm12696, Rnf26rt, Bmi1, Mrpl42, Zfp961, Klf10, Nsun5, Ptpn2, Gm9800, E2f8, Iqcb1, Met, Trim47, Smad9, Rad51b, Men1, Nfyc, Nle1, Rnf126, Cdv3, Cacna1g, Maz, Cmc2, Klhl11, Samhd1, Tmem11, Psip1, Rfc3, Cdkn2c, Cinp, Ewsr1, Snrpb2, Gm4617, Ccdc92, Ryk, Exosc10, Idh3a, Ppa1, Atpaf2, Prkab1, Egr3, Eif5a, Ndufaf2, Uhrf1, Spast, Nop56, Snrpd3, Fsaf1, Tpr, Urb1, Rbmx, Thumpd1, Dleu2, Usp12, Eif4e, Esf1, Hsf2, Gm8756, Pbk, Zc3hc1, Pdss1, Orc2, Armc2, Emc8, Ptma, Nup133, Fmnl1, Gemin2, Ddx10, Mphosph10, Exosc1, Ccnf, Ttc27, Gstcd, Pwwp3b, Plp2, Gm15452, Smc5, Mthfd2, Eif3b, Tardbp, Cdca3, Manf, Gm6594, Smap2, Rfwd3, Ccnb2, Zc3h14, Ankrd54, Ing2, Dck, Cmss1, Tnfaip8l1, Exosc2, Noa1, Anapc11, Slc35e1, Cenpl, Rad23b, Rbm14, Hsp90ab1, Tmem67, Xpo4, Sms, N4bp3, Nolc1, Snrpd2, Cdc7, Hnrnpa3, Exosc7, Zfp382, Haus4, Cdca7, Smtn, Lrfn1, Dhodh, Mcm3, Rpl12, Myg1, Rap1a, Mrps22, Hmmr, Rbm3, Chsy1, Nudt4, Pds5a, Gabpb2, Tbl2, Arrb2, Cdkn2aipnl, 2700038G22Rik, Tmem64, Gmnn, Trnt1, Ctdnep1, Raf1, Oxct1, Mcrip2, Tomm5, Srsf7, Cep85, Thoc3, Ccn3, Polr1h, Ckap2l, Rad51ap1, Gpatch4, Mnd1, Cavin1, Mcm9, Donson, Kansl1l, Arhgap11a, Sart3, Pkp4, Dok7, Hjurp, Galk1, Dus4l, Fam133b, Enoph1, Pcdhgc4, B4galnt4, Fsbp, Tamm41, Hnrnpa2b1, Tedc2, Mrpl1, Utp25, Cchcr1, Lsm12, Trip13, Zfp451, Prrc2a, Snrnp200, Tspan11, Rbsn, Aunip, Trim65, Znhit3, Tmem151b, Timeless, Cenpu, Rpp30, Rad54b, Mrpl35, Dock11, Ctcf, Nup210, Amd1, Ranbp3, Rab26os, Ncaph2, Sgo1, Uchl5, Neurl3, Naf1, Nopchap1, Emsy, Shmt1, Dkc1, Nde1, Ftsj3, Hrob, Mcm5, Bend3, Mrps27, Usp10, Kif20a, G3bp1, Xrcc6, Psmg1, Hspd1, Mrps5, H3c8, Mgme1, Pus7, Slc7a5, Cenpp, 4930503L19Rik, Elovl5, Gm12366, Ldha, Rrs1, Cdca7l, Ssb, Pdx1, Nelfe, Sgo2a, Aldh18a1, Cplane1, Kif15, Nup107, Cep128, Ybx3, Tyms, Aatf, Kif24, Zfp473, H2ax, Gemin5, Amigo1, Xist, Sp3, Cenpa, Me2, Zfp395, Rangap1, Nfrkb, Xpot, Iqgap3, Gtf3c2, Wdr46, Pitrm1, Hnrnpr, Dna2, Cit, Fancb, Pgp, Srsf2, Gm10052, Pradc1, Hexim1, Fancl, Cnbp, Pecr, Ak2, Ddx20, Zw10, Ndc80, Endog, Gm5841, Kifc1, Atp2a3, Zfp689, Mcm4, Tatdn2, Ilf3, Bms1, Nudc, Ints13, Kcmf1, Etf1, Ipo11, Lyar, Fndc4, Usp37, Troap, Pcna, Poc1b, Zfand4, Terf1, Znrf3, Topors, Safb, Mdc1, Nmd3, Cep89, Lhx9, Cks1b, Pa2g4, Afg2a, Efcab11, Slain1, Nmral1, Ruvbl2, 2810025M15Rik, Dnajc21, Myo9a, Traf1, Mcm8, Mto1, Ccdc85c, Hnrnpc, Ism1, Mis18a, Ssrp1, Mcm6, Polr2i, Tomm40, Tfrc, Hmgb2, Brca2, Seh1l, Tma16, AA465934, Aimp2, Axin1, Rpa1, Larp1b, Ing5, Nup85, Tbl3, Trim36, Zfp367, Acat2, Bysl, Chd1l, Eif3c, Sumo2, Ercc6l, L3mbtl2, Hnrnpul1, Pkmyt1, Gcat, Hspa14, U2af1, Tex30, Rcl1, Coa7, Ing1, Gm9887, Cnep1r1, Paics, Egr4, Srbd1, Ppan, Snrnp48, Parp1, Fbl, Glt1d1, Tmem54, Foxp1, Srd5a1, Ncapd2, Cep76, Atp11c, Tmpo, Spc25, Bri3bp, Cenph, Fzr1, Dnaaf2, Dnajc25, Med13, Npm1, Pithd1, Trmt61a, H1f5, Srrt, Krr1, Cd34, Aasdhppt, Sapcd2, Dhx33, Blm, Tubgcp3, Espl1, Vdac1, Tcp1, Pcm1, Slbp, Nfic, Pcmt1, Gm13387, Gm5577, Saal1, Cntrob, Zmynd19, Cyc1, Lrp8, Kars1, 1700066M21Rik, Srsf1, Gfm1, Htatsf1, Prx, Itgb3bp, Shmt2, Larp7, Bok, Nkrf, Nek1, Usp39, Gm6651, Mlh1, Bzw2, Dcun1d5, Mdn1, Dph2, Noc4l, Cdk1, Nbn, Gm8098, Eif1ax, Zfp146, Exosc8, Pprc1, Hnrnpu, Ivns1abp, Kif4, Prmt3, Brcc3, Nedd1, 2810408I11Rik, Egln1, Slc19a1, Itfg2, Drp2, Ndufaf4, Sae1, Tcf7, Eno1, Slc29a1, Bag2, Cdan1, Ctsc, Tedc1, Cnot9, Ncapg2, Hipk2, Usp44, Psat1, Plekhf2, Rrp1b, Plk4, Bzw1, Bmp2k, Chaf1b, Timm23, Kti12, Nab1, Nop58, Haus5, Ints5, Dctpp1, Bccip, St3gal6, Cacybp, H2bc27, Rfc1, Tsen34, Sfxn1, Dab2, Gtpbp1, Tgif2, Ckap2, Usp51, Eif3e, Hnrnpll, Pdp1, Efr3a, Snrpf, Gpr85, Zfp36l2, Syde2, Gspt1, Lsm3, Gm11645, Kcnh2, Tuba1c, Ncl, Tmem237, Stard7, Rad18, Xpo5, Cdkn1b, Acan, Ube3d, Bora, Prim1, Cip2a, Dipk2a, Rpl32, Cxcl2, Snrpd1, Recql4, Orc6, Zcchc14, Banf1, Pou3f1, Nucks1, Dap3, Ccne2, Arl6ip6, Neil3, Lin54, Tfam, Msl2, Brd9, Fkbp1a, Psme3, Utp14a, Raly, Sfpq, Wdr5, Macir, Timm50, Atic, Cpap, Nelfa, Bop1, Nuf2, Pgk1, Exo1, Meaf6, Pole2, Nop10, Sephs1, Nt5c3b, Gas2, Rbl1, Taf3, Rps16, Uba2, Prkar2a, Zfp850, Clcn2, Cdr2, Taf5, Batf3, Prpf40a, Fanci, Cnot11, Vbp1, Dars2, Calm2, Ube2c, Stmn1, Mrpl30, Rbmxl1, Sgf29, Wdr82, Dlx2, Cdc45, Eif3j1, Rrp15, Ptbp1, Qtrt2, Ppid, Pclaf, E2f1, Ppp1cc, Rflnb, Cbln1, Gm12919, Anapc15, Xpo7, Matn3, Tsen2, Usp7, Mib1, Dtymk, Larp1, Trim27, Soat1, Zwilch, Esco2, Sgk3, Dcaf1, Klf13, Gm15506, Gtpbp10, Acbd6, Dpy19l1, Mettl9, Anapc1, Snhg5, Gle1, Cebpz, Clic4, Fmc1, Tipin, Lancl2, Hnrnpdl, Rdx, Bod1, Mcm10, Mrto4, Gins2, Spc24, Prmt1, Brca1, Tln2, Usp1, Zfp35, Tubb3, Alkbh8, Alms1, D030056L22Rik, Snhg4, Mybl2, H2az1, Cep72, Gnl3, Nip7, Ruvbl1, Snx5, Trim59, Gins1, Smarcd2, Rpap3, Tmem216, Orc1, Socs3, Cntrl, Ptbp3, Dcaf15, Phf19, Rrm1, Bahcc1, Ywhae, Gps1, Ahctf1, Gemin6, Smad6, 2010110K18Rik, Pold2, Ska2, Flvcr1, Tsen15, Bambi, Mphosph9, Klhl23, Cdc20, Mybbp1a, AA474408, Ppil1, Zbed3, Ppwd1, Txndc12, Pus7l, Eif4a3, Gm14276, C1qbp, Incenp, Ppm1g, Psmb10, Yars1, Nap1l1, Gm15246, Etv5, Lzts3, Gapdh, Nup35, Ctdsp1, Zfr, 2700099C18Rik, Rrp8, Zcchc8, Depdc1b, Rpl36, Farp2, Lmnb1, Cstf2, Adgrv1, Hat1, Rfxap, Knstrn, Cdc6, Gm14150, Siah1b, Mettl4, Gm5648, Plpp4, Zbed5, Tent4a, Dut, Gins3, Tob2, Txndc16, Rcc1, Cenpb, Wdr74, Rtkn2, U2af2, Chek1, Txnrd3, Wdr76, Nsd2, Kntc1, Egr2, Abcb7, Wdr62, Fancc, Ftsj1, Srp68, Ctdspl2, Otud6b, Ddx21, Fus, Serbp1, Kif22, Dcps, Elavl1, Tnpo1, Ints14, Fabp5, Nup54, U2surp, Wee1, Akap8, Cep83, Kif23, Plekhg4, Gm7482, Sclt1, Tars3, Hlf, Hhip, Fignl1, Cct6a, Thap12, Set, Dpagt1, Prpf4, Spag5, Chchd3, Ccnb1, Polr3h, Srm, H1f10, Gm5611, Ckap5, Ppih, Lbr, Ciao2a, Pole, Etaa1, Strap, Pmf1, Npat, Zmym1, Ddx23, Rab39b, Ubtd2, Dnmt1, Stag1, Casp8ap2, Tcf19, Txn1, Ebna1bp2, 1810055G02Rik, Alox12b, Ppip5k2, Dek, Alyref, Crlf3, Ubr5, Ipo7, Sumo3, Fpgs, Gm10110, Rpn1, Atf7ip2, Smchd1, Spred1, Rpl18, Emg1, Lbhd1, Pds5b, Smg5, Cdk5rap2, Snrnp25, Ptgdr2, Nedd9, Gm10101, Oip5, Baz1b, Pabpc4, Racgap1, Faap24, Josd1, Dbr1, Cenpi, Fancf, Cask, Wdr4, Mettl16, Nusap1, Irf2bp1, Dclre1a, Parpbp, Hnrnpa0, Gm5529, Epb41l2, Mis18bp1, Pkm, Hmgn2, Prc1, Pop1, Cep192, Lockd, Pimreg, Ncapd3, Anp32a, H1f4, Erap1, Tnpo3, Kif7, Gm12906, Cenpk, Tfeb, Carm1, Acap3, Eepd1, Ptgs2os2, Smc6, Gm12856, Mrc1, Cdkl5, Gtf2h4, Map1a, Rhbdf1, Rpf2, Ccnyl1, Noc2l, Gm9013, Slc25a33, C2cd5, Ahcy, Dhx9, Pask, Haus6, Tmem107, Pole4, Toe1, Trp53i13, Mpdz, Carnmt1, Traip, Med14, Eif1ad, Stil, Idh2, 2010204K13Rik, Urb2, Matcap2, Fkbp2, Cdc25b, Cbx3, Neurl1b, Asf1b, Tmem200b, Styx, Utp4, Ctu2, Nfatc2ip, Rbmx2, 2500004C02Rik, Dbf4, Ddx18, Zc3h8, Usp28, Ndufaf6, Ddx11, Slc29a2, Rrm2, Usp31, Telo2, Atp1b2, Nxt1, Prodh, Sf3a1, Tpi1, Ndufaf5, E2f7, Grwd1, Fbxl14, Pttg1, Gm5596, 1700048O20Rik, Ppp2r1b, Hnrnpf, Pwp1, Eef1d, Nasp, Rfc4, Melk, Rnaseh2c, Nampt, Ncapg, Fxn, Casc3, Taf4, Fam98b, Bcs1l, Phip, Chaf1a, Cfap43, Smc2, Wrnip1, Tinf2, Arhgef39, Brip1, Enkd1, Ppig, Ccdc85b, Nup155, Cdk2ap1, Xpo1, C1ql1, Timp3, Lonp1, Mtfr2, Kif18b, Gli3, Rwdd1, Nup37, Rcc2, Eif4enif1, Hyls1, Naa15, Kat2a, Gm5559, Supt16, Septin11, Rbm27, Srsf3, Zfp106, Topbp1, Pspc1
These are: Genes downregulated with restoration of wild-type p53 in a lung adenocarcinoma cell line derived from a Kras driven lung adenocarcinoma mouse model Source: Supplemental Table S7: Genes repressed 48hr after p53 restoration in LUAD cells, padj<0.01..
Set name: WANG_P53WT_LUAD_DN

1726 genes: Plekhg1, Aox1, Ift70b, Cdkl3, Trim11, Nrp1, Abhd5, Abca1, Pinlyp, Atxn10, Lamtor4, Naxd, Rnf135, Srd5a3, Mettl27, Natd1, Rtkn, Sumf1, Fads3, Prss8, Ccdc171, Acot2, Kyat1, AU040320, Mdm4, Mfsd8, Kndc1, Rcan3, Klhl42, Cdk5, Gba1, Ift25, Ttc6, Uckl1, Rnpepl1, Tchp, Sp9, Exoc8, Commd3, Tmtc3, Dlgap4, Cdkn2b, Ankrd12, Ppil3, Wdr11, Elmo3, Lyrm7, Castor2, Dynlt3, Mark4, Erc2, Evpl, Ormdl1, Chfr, Ggta1, Atg13, Tmem120a, Sft2d3, P2rx7, Pnpla7, Wdr97, Trafd1, Cyb561a3, Tbc1d8, Zfp335, Pyroxd2, Snap47, Coa6, Cd55, Zc2hc1a, Peli3, Slc35b3, Erlin2, Dctn6, Ago4, Oplah, Pigf, Ube4a, Trp53inp1, Bhlha15, Appl2, Stk25, Ift52, Jup, Hint3, Gstt3, Mthfsd, Tmem150a, Myo9b, Tmem38a, Secisbp2, Septin8, Nudt7, Rhod, Tmbim4, Lysmd4, Ankrd13d, Sema4g, Zbtb7b, Gm12669, Prmt2, Borcs8, Auh, Cd68, Dusp1, Gsdma, Ank3, Atp6ap1, Cbln2, Bphl, Npepps, Fam234a, Ano3, Cdc42bpg, Nfe2l3, Rnf185, Rad51d, Fez1, Fcgbpl1, Tmem59, Il18, Ap3d1, Usp18, H2aj, Tkfc, Golga4, Leprot, Prrg2, Mxd4, Slc2a8, Spg11, Slc29a3, Chmp1b2, Orai2, Mpv17, Fam50a, Psd2, Gm13648, Tmem192, Clcn7, Skap2, Pcdh1, Aga, Cd55os, Marchf9, Igsf9b, Slc41a3, Fbln2, Tepsin, Mgmt, Nat9, Klhl25, Slc19a2, Atosa, Evi5l, Rab7b, Vat1, Pon2, Tax1bp3, Serpine2, Fhip2b, Pomt2, Snx16, Def6, S100a3, Nme4, Asl, Secisbp2l, Trim21, Zfp865, Rnf111, Rnf167, Agtpbp1, Alox5, Svop, Top3b, Fbxw9, Ostm1, Sptbn2, Txndc9, 1700061I17Rik, Cnn3, Gm10575, Nme8, Slc25a17, Golt1a, Flad1, Garnl3, Brwd1, Phf20l1, Cstb, Dzip1, 9230114K14Rik, Alg11, Cln5, Taf6, Trappc9, Scamp5, Bcar1, Ccndbp1, Sbk1, Snx13, Zfyve1, F11r, Ift43, Lmntd2, Meak7, Atxn2, Mrpl14, Kremen1, Zfp385a, Fignl2, Zfp839, Rhbdd1, Tcaim, Scap, Scn4b, Alkbh4, Rab18, Rhbdd2, Tifa, Gpr108, Zfp729a, Tor1b, Gdi1, Firre, Tnpo2, Col22a1, Gpatch2l, Synpr, Cln3, Cald1, Rasgef1a, Slc22a18, Mrgpre, Nub1, Fyco1, Prdm8, Pacsin3, Eml6, Gigyf2, Abhd13, P2rx4, Sarm1, Slc33a1, Zfp120, Slc12a6, Snhg11, Ell, Glod4, Ckmt1, Acsf3, Tut7, Inpp5d, Trappc2l, Tmprss13, Lzic, Acaa1b, Exoc3l2, Unc45a, Myo6, Tmem53, Tor3a, Lif, Heatr5b, Idua, Wdr91, Ltb4r2, Nudt14, Ercc5, Saraf, Amn1, Xdh, Grina, Tsg101, Dclk2, Gfer, Ppp1r35, Man2b2, Prss56, Tspyl1, Nup42, Zfyve21, Lmbrd1, 1600014C10Rik, Mtm1, Dnajb2, Borcs6, Fam227a, Mmaa, Tbx2, Robo3, Ankk1, Eva1c, Trappc12, Zfp169, Arap1, Aen, Uros, Stx19, Golga2, Or4f62, Plekhn1, Afap1, Mien1, Sprr1a, Eola1, 4833418N02Rik, Ccnd2, Inka1, Cdk18, Tshr, Hilpda, Tmem9b, Mmp15, Shisal2b, Asap3, Mfsd4b4, Os9, Ccdc28a, LTO1, Slc35e3, Syngap1, Ankrd16, Abca4, Slc35a1, 1600012H06Rik, Gm9894, Ttll9, Vwa8, Krt8, Harbi1, Cmas, Dnase1l1, Bnc1, Gpr68, Traf4, Adprs, Psapl1, Ptpn6, Wdr47, 2600006K01Rik, Mir6236, Hmg20b, Synm, Fam53b, 9330175E14Rik, Micos13, Rac3, Inf2, Lxn, Zkscan3, Glipr1, Plpbp, Ralgds, Ntf5, Rabgef1, Paqr7, Zfp688, Dctn2, Snx21, Aopep, Pts, Lce1g, Itga3, Parp14, Igsf11, Sh3rf3, Zer1, Slc35f6, Wrap73, Nudcd2, Scand1, Fat1, Aifm2, Snx20, Gab1, Arhgap27, Fbh1, Mst1, Rab17, Tafazzin, Adcy5, Zfp408, Poglut1, Cpz, Slc35a2, Mcoln1, Wipi1, Zfp563, Pitpnc1, Serpinb9b, Stx4a, Plekhb2, Sfi1, Ppm1d, Clic5, Slc39a7, Mgst1, Zfp219, Cgref1, Zfpm1, Mknk2, Arpc1a, Mllt11, Nmnat1, Atox1, Zfp692, Sike1, Fbxo25, Wdr13, Pabpc1l, Arap2, Dynlrb1, Dtna, Btg2, Pid1, Trmt1l, Rgs12, Map1lc3b, Mul1, Homez, Ccng1, Cbr4, Hic1, Chst4, Ass1, Tmem202, Asah2, Ppp2r2c, Apaf1, Rusc2, Paqr8, Zfp866, Mia2, Bcas3, 3110040N11Rik, Mcrip1, Smim43, Kdm4a, Ptk2b, Ndor1, Erich1, Wbp1, Ptp4a3, Tcta, Adck2, Rabgap1, Gad1, Atl1, Inpp5e, Uap1l1, Ifi30, Lgals3, Stk38l, Inpp5b, Golga1, Pias3, Zfyve27, Tnfrsf23, Llgl2, Tmem51os1, Espn, Lhfpl2, Calcoco1, Chpf2, Ei24, Tmem168, Gmip, Srsf5, Ctif, Fhip1b, Hook2, Kif9, Pdrg1, Mfap3l, Cacfd1, Nudt16, Kidins220, H13, Agl, Maml3, Ppm1h, Creb3, Fam216a, Cd80, Ntn4, Mfsd3, Col4a5, 2310030G06Rik, Cln8, Pheta1, 4930556M19Rik, Zfp696, Itgb4, Abcb8, Tmem106a, Specc1l, Mgrn1, Ell2, Camta2, Tgfb1i1, Klc3, Chmp2a, Gsn, Zbtb38, Dnajc5, Ndufaf3, Hmcn2, Cyp2u1, Krt19, Ddhd1, Plin2, Babam1, Plekhg6, Pcsk7, Ptpn23, Ndufb2, Ifi27, Parp11, Atp6v0d1, Nlrc5, Carhsp1, Ptpn13, Slc17a5, Lmbr1, Plekhm1, Vill, Trim7, Tmc7, Fam124a, Ces2e, Mfge8, Tsc22d2, Gramd2b, Arel1, Cd151, Acp6, Dnajc14, Spryd4, Gm32585, Rmrp, Zfyve16, Afg1l, Stoml1, Stambp, Nbeal2, E330020D12Rik, 2310008N11Rik, Irf6, Map3k9, Gid8, Sgsm2, Tmem260, Lpin3, Abcg1, Plbd2, Zbtb24, Ldhb, Ptprv, Wfikkn1, Atp6v0a2, Trappc14, Klc4, Plekhm2, Itm2c, Fam107b, Podn, Dapk3, Krit1, Dnaaf9, Tmem184c, Lpin2, Neurl2, Sorl1, Bax, Tti1, Dolk, Snx11, Uvssa, A530013C23Rik, Ogdhl, Scmh1, Ubac1, Fuca2, Chst14, Atosb, Zkscan7, Mea1, Gm15675, Ppm1a, Kctd11, Tcea3, 1700017B05Rik, Klhl24, Ppp6r2, Slc35d2, Tmem19, Lars2, Stam2, Ypel5, Fam177a, Pitpnm2, Vps13c, Usp8, Zfp750, Gm16170, Dhx35, Pld2, Tbc1d13, Skic8, Kctd21, Il10rb, Sh2d3c, Psap, Vps8, Plpp5, Inpp5k, Mgam, Klhl8, Agrn, Pkn1, Def8, Bloc1s2, Atp6v1b2, Matn4, Pafah2, Map7, Trp53inp2, Hlcs, Tmed4, Gss, Sat1, Wdr45, Recql5, Anapc2, Smim22, Gc, Foxo3, Cda, Ddias, D5Ertd579e, Phactr2, Abca12, Flcn, Exph5, Elovl7, Mpp2, Ifi202b, Arhgef25, Serinc3, Mlycd, Lbx1, Cep120, Elovl1, Mpv17l2, Cilp2, Gipc1, Ctsf, Kif1a, Trp53i11, Ppcdc, B230206L02Rik, Orai3, Tbx6, Il3ra, Sfmbt1, Grip1, Polk, Arfgap1, Zfp217, Wdr35, Abhd4, Ikbke, Shc2, Mctp2, D330023K18Rik, Crem, Tbck, Rc3h2, Lrrc39, Clic3, Upk3bl, Pink1, Cldn4, Lamp2, St3gal3, Crebl2, Zfp974, Sirt6, Rbm38, Grn, Pet100, Slc25a47, Tmem14a, Atp6v1e1, Tspan31, Plekha7, Hmgcl, Pierce1, Nr2c1, Mapre3, Mbd5, Ssh1, Il7, Slc9a8, Zfp697, Plekhg3, Nanos1, Samd10, Anks1b, Zkscan14, Dnajb5, Pkd2l2, Btbd19, Plod2, Tpp1, Rab21, Tep1, 2900052L18Rik, Perm1, Cox19, Enpp5, Wnt4, Tmem87b, Bscl2, Cebpzos, Pef1, Rchy1, Ces2f, Itgb6, Rab3a, Hyal1, Rfx5, Cep126, Slc8b1, Ccdc9b, Ulk1, Angel1, Sh2d4a, Pltp, Gys1, Pou4f3, Pcx, Herc3, S100a6, Rapgefl1, Chkb, Fndc10, Celf5, Eapp, Siva1, Map3k12, Tyk2, Aph1b, Tbce, Ppp1r3d, Dchs2, Marveld3, Eeig1, Fbxo34, Rtn4ip1, Selenon, Atp6v1h, Wfs1, Masp1, Vps53, Ndufs4, Gprc5a, AW209491, Rnf214, Slc5a8, Yjefn3, Msto1, Coq2, Enc1, Dsp, Nceh1, Slc38a9, Dyrk1b, Tekt2, Ptrh1, Irgq, Vkorc1, Tmco3, Tmem203, Abo, Chd6, Trappc3, Tef, Plk2, 1300002E11Rik, Madd, Prkch, Zswim8, Sidt2, Zfp119b, Mcam, Mon1a, Chchd5, Vmac, Eogt, Scn3b, Saysd1, Megf8, Akr7a5, Procr, Tmeff1, Gtse1, Glrx2, Szt2, Rxylt1, Tert, Ilvbl, Plpp6, Etfrf1, Nfs1, Apeh, Pomgnt2, Vps35l, Stmp1, Ttll10, Prkaa2, Tcirg1, Pvt1, Vwa7, Idnk, St3gal2, Slc66a3, Dnase2a, Taldo1, Ulk2, Egfr, Ahnak2, Ttc12, Arhgef4, Alkbh6, Sdhaf4, Sh3yl1, Mvp, Adam8, Dnpep, Glrx3, Cadm2, Fbxl18, Dsg3, Sel1l3, Shox2, Zfp456, Tmem43, Lyrm2, Cast, Gm13583, Acad12, Akr1a1, Etnk2, Kif1c, Ralgapa2, Slc35a5, Snupn, Rap2a, Galnt11, Lrrc28, Nabp1, Yif1a, Cd2bp2, Foxk1, Pdlim2, Mast1, Alox12, Eps8l2, Dgat1, Ss18l1, St14, Golgb1, 4930565N06Rik, Aasdh, Cox6b2, Slc6a20a, Mdm2, Cep170b, Gnb5, Psca, Zfp85, Bmp8a, Vamp5, Tmub2, Elmod2, Nagk, Ube2e2, Glmp, Trappc6a, Rb1, Lrrc20, Ivl, Ttc38, Nat2, Slc49a4, Decr2, Zfp747l1, Tulp4, Stxbp2, Ypel2, Ptprj, Creld1, Lpin1, Tk2, Mybl1, Adcy2, Retreg3, Malat1, Zdhhc12, Ccnl2, Akap5, Nprl3, Acox3, Mfsd1, Unc13d, Tbc1d9b, Lonp2, Hras, Zfp386, Acbd4, Coro1b, Perp, Tbx20, Scaper, Akap10, Mri1, Nudt18, Lgals8, Kif5a, Pigv, Zfp958, Arhgap28, Pard6g, Selenoo, Rictor, Izumo4, Fbf1, Sirt5, Gnal, Gm22513, Hs1bp3, Triap1, Eef1a2, Gask1b, Mta3, Inka2, Pla2g6, Tmem238l, Mapkapk3, Sac3d1, Gtf3c1, Tmc6, Zfp316, Pros1, Dapk1, Dctn4, Zbtb4, Gatd1, Cpped1, Mospd1, Zgpat, Pip5k1b, Hsbp1, Cd81, Gan, Rbck1, Prr13, Gnpda2, Zc3h6, Ticam1, Pttg1ip, Stx8, Pex11g, Gm32200, Msln, Tradd, Pip4k2c, Shisa4, Rala, Rora, Slc25a42, Pidd1, Commd4, Leng1, Gskip, B4galnt1, Isoc2b, Adrb2, Fbxl4, Ppp1r13l, Atg10, Ubl5, Josd2, Parp4, Pnpla8, Crip2, Maged2, Eif4g3, Ctc1, Lhx5, Avl9, Dgkq, Trp53cor1, Manba, Ppp2r5b, Lrsam1, Pam, Ssh3, Fbxo6, Tmc4, Notch3, Jag2, Xirp1, Mbd6, Htatip2, Coq8b, Egfros, Stau2, Arf3, Sh2b2, Frrs1, Rnf215, Mapk1ip1, Cpt2, 2310022A10Rik, Wdr81, Cuedc1, Fam210b, Pskh1, Cenpt, Tap2, Scp2, Unc45b, Fas, Mtus1, Hivep1, Abcb1b, Zdhhc9, Zfp512b, Airn, 5830418P13Rik, Rigi, Snx30, Lce1h, Sbno2, Atpsckmt, Gpx3, Tmem184b, Zfp276, Gak, Tbc1d17, Cpne7, Abhd11os, Gm14137, Cttnbp2nl, Atrn, Dusp3, Stbd1, Gm16001, Rnf181, Pik3r2, Srr, Slc46a1, Zfp729b, Dffb, F8a, Aldh1l1, Tvp23b, Golga5, Kank3, Pld3, Ptgr2, Nbr1, Sptlc2, Tspan17, Per3, Abcb9, Plin3, Trim41, Gigyf1, Gstz1, Hoxc13, Tmem50a, Tmem104, Laptm4b, Cpne2, Pick1, Zfp617, Btn2a2, Dstyk, Apc2, Sgpl1, Ctso, Pepd, Zbtb43, Tbc1d22a, Sh3bgrl2, Stap2, Qpctl, Fbxo36, Hyal2, Plat, Adgrg6, Mgat5b, Dalrd3, Acads, Trim3, Ehbp1, Lcn8, Gpr107, Shpk, Ccdc153, Fam83h, Pmaip1, Ltf, Gipc2, 7330423F06Rik, Cd109, Tnfrsf10b, Prr15l, Slc4a2, Smtnl1, Pld1, Gjb5, Ube2h, Ifih1, Tmem135, Sec31b, Ptk2, Ltk, Grb14, Rab24, Slc43a2, Dop1a, BC004004, Pbxip1, 1700088E04Rik, Casp14, Gm13056, Dpm2, Atg16l2, Gm36582, Ankrd65, Fkbpl, Exoc2, Fzd10, Tcn2, Mmp11, Smpdl3b, Hps1, Ifitm3, Ciao3, Vps41, Frmd8, Il15, Zfp52, Zfp365, Chmp4c, Kat6b, Gnb1l, Aldh7a1, Zmat3, Stx5a, Ap5b1, Klhl26, Amdhd2, Exoc1, Abca7, Sytl1, Slc4a11, Gm7897, Creb3l1, Insyn2a, Pgpep1, Arl8a, Prrg4, Dcp1b, Cutal, Dglucy, Galk2, Terb1, Hgsnat, Fbxl20, Taok3, Laptm4a, Pctp, Hcfc1r1, Vta1, Vopp1, Mpp7, Gcdh, Pals1, Sh3glb2, H2af-ps2, Micall1, Slc25a46, Srp72, Pgls, Nek3, Nrip1, Prickle3, Gna15, Myl12b, Zdhhc1, Nbeal1, Kics2, Aldh4a1, Samd12, Fam13b, Adss1, Arfgef2, Ankrd33b, Ubxn1, Fuca1, Hpcal1, Chmp3, Limk2, Ttc14, Chmp1a, Golga7, Slc66a1, Zfyve26, Ccdc122, Usp20, Shroom4, Sprr2g, Pm20d1, Tdrd5, Nit1, Trp53, Cdip1, R74862, Otud5, Fam174a, Ccdc17, Gm36371, Tmem37, Dda1, Ldb3, Ubxn11, Crocc2, Prickle1, Hpgds, Kdm5b, Ncor2, Slc2a9, Mob1b, Hgs, Sdr42e2, Cdkn1a, Arhgap23, Thyn1, Sgsh, Vps39, Col2a1, Naga, Fam32a, Plxna1, Rab11a, Zfp526, Snhg7os, Nlrc3, Ptpn14, Acad10, Acvrl1, Ptpdc1, Pml, Jkamp, Mcee, Dusp15, Elmo2, Cdc34, Eif2ak3, Mapk9, Thumpd2, Mon2, Bbs7, Nudt11, Csta1, Shisa5, Bet1l, Myo3b, Osbpl5, Mid2, Rai2, Dhrs11, Rnf14, Zfp513, Arvcf, Slc4a3, Susd6, Mib2, Pex2, Atp6v0b, Lyrm1, Usp53, Wnt9a, Zfp65, Large1, Ifngr2, Dcxr, Sp6, Bsdc1, Cfap119, Klf3, Ap1g2, Ccdc65, Eda2r, Iqck, Tango2, Ms4a10, 1110019D14Rik, Zfp874a, Cyp4f13, Slc39a11, Ap5z1, Ormdl3, Ephx1, Cbarp, Gdpgp1, Fis1, Oaz2, Ezh1, Mettl6, Cmc1, Vipas39, Tcfl5, Rxra, Itpr2, Necap2, Spsb2, Akap17b, Zfp423, Mtfr1l, Rnf123, Rgp1, B230206H07Rik, Srpk2, Cep15, Tmem175, Aaas, Serpinb9c, Atp6v1a, Rbm5, Clasrp, Hscb, Crot, Tec, Clip2, Svil, Psmd8, Tmem141, Slc25a43, Gm14325, Serpinb9e, Abtb1, Ndfip2, Sulf2, Trim12c, Abca3, Vtcn1, H3c2, Rnf169, Ttc28, Prkd2, Snx15, Lpar6, Zfand1, Snapc5, AI987944, Fam187b, Scamp1, Rlf, Acrbp, Nfe2l1, AI429214, Parp3, Mus81, Tmem35b, Stx7, Oxld1, Dab2ip, Jak3, Slc44a3, Mob3a, Ift27, Kctd1, Smox, Prps2, Tnfrsf18, Acad11, Zscan25, Slc25a20, Pdcl3, Slc38a6, Mgat5, Rtf2, Akirin1, Tctn1, Yipf2, Edem2, Vps36, Vwa5a, Mroh1, Wdsub1, Col9a3, Akr1b10, Vps18, Ccs, Slc37a2, Fbxo3, Zfp317, Smim20, Adprm, Arhgef28, Slc38a7, Tmc8, Becn1, Mt1, Rwdd3, Erbb3, Yipf3, Tnip2, Zfp710, Dnm1, Rpe, Mindy2, Gabarapl2, B3gnt8, Zfr2, Fam241b, Rfesd, Cyth1, Hexb, Ano10, Atg12, Cryab, Pter, Cir1, Gabarap, Psmb9, Tbc1d24, Aspscr1, Piezo1, Scarb2, Serhl, Aknad1, Ndrg4, Zkscan1, Ralgps1, A930001C03Rik, Klhdc1, Spns1, Mfsd11, Dnajc16, Ctsa, Sec14l5, Klhl22, Gm14286, Ercc4, Kctd10, Zbtb49, Acaa1a, Sel1l, Krcc1, Cep250, Tmem127, Tcp11l2, Tex15, Tap1, Antkmt, Catsper2, Micall2, Spred3, Trappc1, Pcdhga7, B4galt7, Scrn3, Higd2a, Insig2, Pcdhga6, Usp35, Nyap1, Tecpr1, Gm10252, Hectd3, Dcun1d3, Fgf18, Gpat3, Atg9b, Ctns, Pcgf3, Atg2a, Alpk1, Thap6, Nkiras1, Sdhaf1, Zfhx2, Ifi35, Tmem205, Bcl2l1, Zfp810, Tysnd1, Mbtps2, Oas1c, Rrp36, Pmm1, Plxnb2, Exoc7, Slc39a3, Mab21l3, Tfcp2, Plxdc2, Rnf41, Tgoln1, Ralb, Fgfbp3, Cyfip2, Slc30a9, Cat, Casp6, Lancl1, Lrrc57, Tmbim1, Dcaf4, Exoc4, Trpt1, Zfp874b, Chmp1b, Tusc2, Hmox1, Atp10b, Esrp2, Gm13067, Syt17, Thbd, Efcab8, Anxa1, Atp13a2, Depp1, S100a2, 2010001A14Rik, Eps8l1, Cyp4f16, Arpc3, Homer3, Src, H2ac4, Ddit4, Zfp558, Gsto1, Ireb2, Cyp4f17, Ypel3, Lztr1, Ccdc159, Rasa4, Copg2, Smim29, App, Esrra, Myo5b, Btn1a1, Vti1b, Sharpin, Wdr41, Ostf1, Tmem102, Hprt1, Ly6g6g, Acot6, Acox1, Nkiras2, Gne, Ap1m2, Naa80, Commd5, Chrm3, Parp10, Klhl28, Serpinb6b, Ifnlr1, Wdr7, Azin2, 1810019D21Rik, Gria3, Sdf2, Tmem63b, Ankra2, Mlec, Pdcl, Fchsd1, 6330403L08Rik, Pbp2, Blcap, Pik3r3, Tbc1d2, Atp6v0e, Atg7, Rev1, Ano1, Gm11613, Osbpl9, Traf3ip2, H3c15, Cox17, Accs, Dgka, Ctsd, Hbp1, Usp32, Acad8, Msx3, Rps27l, Rnase4, Flot2, Dnal1, Fndc3b, Ccdc32, Mrtfb, Stx16, Lamtor2, Ghdc, Rprm, Prkcd, Serinc5, Mir22hg, Pyroxd1, Bloc1s3, Neu1, Acbd5, Scn1b, Psrc1, Irgm1, Lrp11, Gm5424, Rab5b, Heca, Galc, Snai3, Mocos, Crebrf, Tor4a, Cdk5rap3, Ndufc2, Nhlrc3, Kansl1, Mtg1, Slc31a2, H4c8, Atp6v1d, Drc7, Casq2, Sesn2, Zfp809, Nxnl2, Slc12a4, BC031181, Utrn, Ak1, 1700003M07Rik, Map2k4, Niban3, Pcdhga1, Smim7, Gpc4, Tspan9, Vps33b, Ndufab1, Azi2, Tmed3, Rsrp1, Kcnj4, Nudt5, Kcnc3, Atg4c, Rab40c, Npdc1, Rnd1, Cercam, Dmrtb1, Pbx4, Cnga3, Vamp8, Csnk1g1, Rpph1, Edaradd, Cnbd2, Acadvl, Ficd, Naglu, Ndel1, Uba7, Ada, Plcd3, Fam168a, A530017D24Rik, Ces2g, Taf13, Itga2b, Cyyr1, Cyp27a1, Ogfod2, Septin5, C130083M11Rik, Zdhhc24, Pik3r4, Castor1, Fbxo41, Pdgfa, Cep164, Galnt14, Phlda3, Atg14, Capn5, Tnk1, Fah, Ddit4l, Man2b1, Hmgcll1, Ndufa13, Osmr, Cic
These are: Genes upregulated with restoration of wild-type p53 in a lung adenocarcinoma cell line derived from a Kras driven lung adenocarcinoma mouse model This gene signature was generated from RNA sequencing data from LUAD cell lines derived from KrasLA2/+; p53LSL-p53wt/LSL-p53wt mice, in which spontaneous recombination of a latent KrasG12D allele drives LUAD. In this model, the lung tumors that form and the cell lines derived from them are effectively p53 null because of the presence of the upstream stop cassette silencing p53. Restoration of wild-type p53 in the cell lines can be achieved through the transduction of CMV-Cre adenoviruses (Ad-Cre). Infecting with Ad-Empty provides a p53 null control. Three cell lines with restored wild-type p53 (via Ad-Cre transduction) and three p53-null (via Ad-Empty transduction) were used for RNA sequencing to identify genes upregulated upon wild-type p53 restoration. Source: Supplemental Table S2: Genes induced 48hr after p53 restoration in LUAD cells, padj<0.01..
Set name: WANG_P53WT_LUAD_UP

Publication: Wang M et al., PMID 41115251
Datasets: GSE231681
Abstract: This gene signature was generated from RNA sequencing data from LUAD cell lines derived from KrasLA2/+; p53LSL-p53wt/LSL-p53wt mice, in which spontaneous recombination of a latent KrasG12D allele drives LUAD. In this model, the lung tumors that form and the cell lines derived from them are effectively p53 null because of the presence of the upstream stop cassette silencing p53. Restoration of wild-type p53 in the cell lines can be achieved through the transduction of CMV-Cre adenoviruses (Ad-Cre). Infecting with Ad-Empty provides a p53 null control. Three cell lines with restored wild-type p53 (via Ad-Cre transduction) and three p53-null (via Ad-Empty transduction) were used for RNA sequencing to identify genes downregulated upon wild-type p53 restoration.
